SIN3A_HepG2_hg19_1 (part 1 of 2)
Homo sapiens, Harmonizome dataset ENCODE Transcription Factor Binding Site Profiles

Set type: transcription factor binding site profile
Association: gene-transcription factor binding site profile associations by binding of transcription factor near transcription start site of gene in cell line
Measurement: transcription factor DNA-binding by ChIP-seq

Genes (3913):
TFAM, ANKHD1, ISY1, MAGI1, POTEF, TNKS, LANCL1, YIPF3, RNU11, IFT22, MZF1, KDM2B, LNP1, ZSCAN2, ZNF622, GPRIN1, CFLAR, SERPINF2, SORBS3, BBS4, YIPF1, MGC72080, MCM4, HERPUD1, CLHC1,
LDAH, SMIM14, EXOSC3, BSN, ASPM, TSPAN4, ABAT, ZNF326, LIME1, GDAP2, RNF166, SPA17, DNM1P41, ZNF714, MT2A, FAM138C, RNMT, EMC3, UTP4, HNRNPLL, PCM1, MIR22HG, HIVEP1, ORC4, GTF2F1,
ACSM2A, ZNF675, KIF14, ZKSCAN5, SLC38A7, CHIC2, ANKRD49, CNOT9, ITPR1, LOC100506083, ZGRF1, MIS18A, APLF, RNH1, SPATA18, RUNDC3B, FAF1, ANO8, SAXO2, LOC339807, IGF2BP3, QRICH1, CEP44, MFSD1, NDRG1,
VMP1, GARS1, MIGA1, MRPL15, RFC2, PRDX1, ROCK2, ANKRD42, SUPT7L, SIX4, HEATR5A, MYO19, TNRC18, PWP1, NUDT6, AQP7P3, GUSBP1, PPIL3, H3C4, CTU2, PI4KAP2, BUB1B, CDK11B, CDC40, SLC39A9,
LOC100288778, GLMP, FOS, DDX18, TTC9C, RRP12, AAR2, SP5, GDF15, CYSTM1, BAZ2A, FBXL15, NOL8, TAX1BP1, ASPHD1, IKZF5, H2BC6, IFT140, THAP9, RRP9, SURF4, TMEM97, PIGA, CIDECP1, PRPF18,
MOGS, C16orf46, ZNRF2P1, LAMP1, MCOLN1, LOC374443, PIH1D2, GTPBP3, MRPL30, REXO1L2P, SPICE1, MBNL2, MPLKIP, MTG2, SNORA50C, SECISBP2, PLCL1, MAP4K3, DHDDS, PAQR4, CEP152, DNAL1, ACSL3, APOL2, C4orf33,
MTRNR2L1, HMGB1, RECQL5, TEX2, MIR132, IRAG1-AS1, SNAR-A2, DYNLL2, VSNL1, ZNF700, PPP2R3B, MARF1, MLH1, KDM4C, ZNF552, MATCAP1, WDR19, RPL13AP5, CFAP210, CCDC28A, GFOD2, SNORD77, RRP1, NOP16, WDR93,
STAG3L4, TBC1D8, EP300, LONP1, CYB5R4, PSME3IP1, E2F1, CCDC163, C19orf48P, HPR, SEPTIN7P9, LOC100288842, CDK5RAP1, LARP7, UTP14A, FAM162A, RPS19, EIF4A3, DERL2, TATDN3, MCM8, GPT, LAS1L, STAT1, THNSL1,
NOC4L, PBK, STXBP4, CEP162, TOPBP1, SNX29, SLC35E2B, SRGAP2B, PDPR, WDFY1, DPY30, GOSR2, DNAAF4-CCPG1, TM7SF2, PLCXD2, CETN3, SLC3A2, SIAH2, FDXR, ZKSCAN3, NDUFB3, TAF8, DNAJB2, FERRY3, DCAF7,
BTBD10, CENPA, CHP1, MITD1, DDIAS, DHRS3, LPIN1, SNORD110, MIR3648-1, EXO1, PPIAL4G, RNF44, AMOTL2, MIR3912, ILK, CFAP20, CHMP1B, POLR3C, ADAT2, GID8, CENPC, NFAT5, KRR1, HSDL2, NR1D1,
INKA2, WDSUB1, EIF3C, PDZD11, SLC4A1AP, AIG1, OSGEP, GPN1, SNRPE, CYB5D1, SNORA57, DUSP16, CLASP1, PDCD11, SEC14L1, SUGCT, ENTPD7, MLLT6, DHX33, PEX39, GTF3C1, SUCO, CCDC121, H2AC21, NCAPD3,
CENPL, WDR70, SSX2IP, DOLK, IQSEC3, CLK1, DRC4, JMY, ANKRD40, SNRPF, PGBD4, G6PD, EMC7, SRP19, ZNF250, TP53, ATP6V1H, POLR3GL, PIGB, ZNF587, MRM1, ACAT2, MIR1538, RPIA, DBF4B,
COL27A1, ATG9A, MEIG1, RTCB, ACADSB, PNO1, TPMT, CNKSR3, H4C2, TUBD1, IQGAP3, PARG, ZNF253, CEP57, WASH5P, USP20, RNF146, TTI2, HAT1, SNORA44, MIMS1, SRPRA, HPS3, CWC25, MARK2,
PHKB, KMT2C, CILK1, RGPD2, NADK2, AGTRAP, SLC12A9, STMN3, PCID2, PSMA6, PTPRK, ASTE1, TYMSOS, TUBG1, EPB41L2, RSPRY1, BCL2L1, SNRPA1, PPRC1, MIR4429, TOM1L2, H3C7, DFFA, WDPCP, NEIL3,
METTL2B, PTBP3, MTFR2, FAM120A, ATP5MG, WHAMMP3, SRSF11, SGSM2, GNAI3, C2CD4A, FTO, DDX21, LOC100507250, CCNB2, RBM8A, RNPS1, CBY1, NOC3L, SLC38A9, CCZ1, UBXN7, IFT52, COMMD4, MRPL45P2, PLEKHA3,
ZSWIM5, SPRED2, DBF4, MIR7-3HG, RUNDC1, COQ2, NEK9, METTL15, IMMP1L, SLC35A3, PTDSS1, CSRNP1, GEN1, CCDC146, RAD51AP1, SNORA48, TVP23C, SCAMP5, ZNF165, CUTA, C6orf89, H1-10-AS1, MASTL, ERCC6L2, MCL1,
RETREG2, ZNF605, ATRN, RTRAF, THOP1, ZNF791, FAM27C, LOC440910, D2HGDH, LAMTOR5, BCRP3, MARS2, MGME1, WASH2P, H2BC5, TBCB, CENPV, TRMT1, HARBI1, ZPR1, DDX12P, RECQL4, STAT3, MEIS2, DHX38,
DPY19L2P3, SCD, PKMYT1, FBXL18, OGG1, PDIA3, MIB2, IPMK, IRF2BP2, H4C5, SMIM26, LTO1, NARS2, NDUFA9, FOSL2, VPS13B, CENPH, GLT8D1, MAP2K3, FCF1, USP34, CCDC18, MED28, EIF6, LOC100131564,
MIR3180-4, ING2, SPATA2L, RMND5A, ZNF2, CARD8, ZNF551, NMNAT1, CTTN, SDE2, THBS3, BLM, TIPE1, TMEM181, PPM1B, PIGG, MCRIP2, LOC646762, SLC2A4RG, TFRC, BOLA2B, UBLCP1, SLC38A12, MICOS10, TUT1,
TECPR2, VCPKMT, POLR2J3, MDP1, JPT1, DCTN2, C2orf69, AURKA, RPL23, SPATA33, RUMY4, UBE2Q2P2, STX8, YBEY, UBE2G1, PCIF1, LZTFL1, COX8A, CENPP, WDR33, KIF20A, TLCD1, DCAF1, H4C4, BORCS6,
RPGR, LINC01547, SDSL, PLK1, CENPQ, UBALD1, GPR137C, SNX5, ETV4, RALGAPA1, KLF15, SCFD2, SESN1, ACOX3, NOMO2, CCDC137, PLEKHM1P1, CFAP119, ERH, MRPL57, ATL2, EIF2B3, ALMS1, GLA, XKR7,
PUS10, ZNF273, MDN1, BCAS3, DZANK1, MIR3143, PPIAL4A, LIN52, SNAR-C1, ANKRD11, PHF7, RIMBP3, ZCRB1, SLBP, DIDO1, SLX4IP, HSDL1, SNORD75, SURF6, RPL27, AASDH, DDX3X, MIR4258, INO80B-WBP1, METAP1D,
ZNF124, MYCBP, MIR1539, OR4F16, SCML1, POLR3D, SERBP1, DCAF4, BIRC5, SDCCAG8, OAS3, RTN2, WDR75, TMEM175, ADPGK, NUP35, ATAD2, GTF3C2, HSPA14, CRKL, ZNF688, SFXN5, ZNF680, KLHDC2, MTERF3,
SNAR-A1, EFCAB11, PHOSPHO2, RAB37, TOMM5, ANAPC7, GPATCH3, MMUT, ZNF319, YPEL2, XAB2, LNPEP, CD46, H1-4, UFM1, TRIM16, CDC6, CHCHD4, KATNA1, GTF3C3, ARL17A, ABCC10, DHCR7, H2BC18, XBP1,
ANKRD36B, UNG, NUP50, PARK7, ECHDC1, TPI1P2, ADH5, POLR3F, DNAJC9, RPS6KB1, QARS, C3, NUP42, CIMIP5, AFG2A, RPL7L1, IMP4, POLR3B, PMS2P4, COPS2, DHPS, AREL1, ELMOD3, JUNB, PXMP2,
RABL3, DLG2, AKAP11, XRCC2, HMGN2, SNAR-A3, LOC100288069, PSMB2, NR1D2, YIF1A, RSF1, MFAP1, TADA3, SLX1A, CTC1, HMMR, SERF1B, MALT1, SFT2D3, ZNF564, ENY2, BLOC1S1-RDH5, NFKBIA, GTSE1-DT, STAG3L2,
MIR1253, NBPF1, UCKL1, NDUFAF2, HEATR5B, DHX57, NT5C3A, OGA, NEMF, FANCB, STOML1, ARMC1, TPD52L2, KPNA2, SUPT6H, SDAD1, BUD23, YEATS4, MAP3K14, DEPDC4, NSA2, TUBG2, MXD3, H1-2, SNORD2,
DCAF17, TMEM179B, COQ6, UROD, TTC41P, SLX1A-SULT1A3, ABHD4, ACOT1, HMGCS1, HES1, HJURP, C17orf75, DCAF16, LRSAM1, CLTA, VPS54, CD2BP2, UACA, CASKIN2, CCT7, H4C8, AUNIP, H2AX, UBE2T, LRRC23,
PRCP, LOC400927, ZNF112, LPCAT3, PTCD3, MAX, AURKAIP1, RBM45, SUPT4H1, BLZF1, LENG1, TMEM237, UBE4A, NOL12, MAPK8IP2, HIF1AN, ERICH6, DNAJC5, MIR3180-2, ANKRD20A3P, EPN1, EFCAB7, CRK, RO60, PNRC2,
UTP18, XRRA1, PSMB3, UBR5, FLJ42351, CALCOCO1, TFB2M, TIMM23, BKGD, MRPL45, ZNF696, SLC7A11, REXO4, PDSS1, LOC100506469, EIF3CL, ZNF778, STRN3, GUSBP15, PSPH, TRAPPC12, RFC3, UTP20, SLC25A10, ZNF721,
ROCK1P1, ABCC6P2, ZFAS1, ITGB1, GGT5, SNHG4, FBXO31, ZNF324, CNST, NOP2, SAMD10, UNC45A, SNORD26, ZNF621, PSENEN, ZC3H13, GANAB, AFMID, THOC5, TOB1, PPIL4, TRMT5, TMEM140, TESK2, RRP15,
NAT9, MRPL51, SERPINE1, TXNDC12, CFAP221, LSM10, OGT, EARS2, FAM161B, SUPV3L1, SCRT1, PSMD7, H3C2, H2BC17, PIGQ, SNRPD2, NCLN, CHM, ZNFX1, GMPPB, MPHOSPH10, RNASEK-C17orf49, ZNF28, U2SURP, ORMDL1,
CENPK, AP5M1, COG7, MIR3193, LARP4, WASH7P, UVRAG, ATP5PB, ACTMAP, CDC26, MTIF2, ULK4, SAAL1, TMEM191A, G6PC3, MIR4466, NUMA1, BMS1P4, PRADC1, PBLD, ATOSA, KIAA1191, TBC1D23, TAOK3, RDH11,
COMMD9, ZNF286B, KIAA0586, SPAG9, SNAR-A6, H2AC15, NEAT1, GTSE1, HCG18, LOC100288846, MAN2B2, KLHDC4, WASHC5, SERPINI1, CREBL2, TMEM18, ZC3H7A, ERCC8, ANKRD18B, MIR1292, TMEM167A, BCL2L2-PABPN1, SNORA17B, CLCN6, DYNC2H1,
FAM161A, PABPC1, KRT18, MAP1LC3B, PRPF8, CALM2, FBXL17, NDC80, EMC4, PAICS, SULT1A3, MIR3651, BAG4, AMBP, RGPD6, TPX2, SLCO4A1, RHOB, ORC1, ZC3H10, NUP88, NKAP, ZWILCH, ARL4A, PDCD10,
ADISSP, CNDP2, COQ8A, GRN, YPEL5, NUP43, DHFR, DNAJC25, DUSP1, GSTCD, BRMS1, ZEB1, MIIP, GSTK1, SNORD12, TROAP, LOC100130950, NEDD8, RPP40, ATP6V1E1, ZSWIM8, UBR2, KLHDC3, LDHA, HELQ,
ADRM1, CRCP, ARK2N, CFAP97, UFL1, NUP107, DTL, ATP6V1D, STRADA, TMEM106A, CTNND1, RAD23A, RMP64, ARL13B, EDEM2, GFUS, LAMTOR2, TBC1D15, NFIA, HEXA, ZC3H15, WARS1, SNORD76, ZNF765, H3P6,
RRM2, GOLGA6D, NUF2, KPNA4, C2orf76, PPFIA3, HMBS, RNF181, NOCT, DARS1, LIMK1, CUL7, FKBP1A, TMEM198B, DNAH12, POLE3, NSUN5P1, CENPS-CORT, AURKB, OSTM1, UBN2, IGFBP1, SNORD50A, ENKD1, FBXW7,
TP53INP1, TMX2-CTNND1, CDADC1, TRIM44, GEMIN7, ZNF430, NPM3, RAB3GAP1, EEF2KMT, CYREN, MAEA, RNF141, CKS1B, FNIP1, PRPSAP1, CISD1, ASAH2B, SYNRG, SMPD2, ZNF90, KAT6A, XPO1, CFAP43, H2BC13, AAK1,
TMEM147, PPAT, TUBA1C, REEP4, TMEM238, ZRANB2, ANKS1A, WDR20, EIF3L, MMP15, WASHC1, SETD4, XRCC4, ZGPAT, MPRIP, CCDC25, PRORP, ZNF813, RIMKLA, DNAJA3, GATAD2A, EIF2B4, NAA38, MED31, IFT70B,
LOC645513, ANKRD34A, CASTOR3P, U2AF1L4, PPIAL4E, HNRNPDL, RNU12, R3HDM1, POLR3E, RSL1D1, NAA35, CENPE, ZKSCAN4, BNIP1, H1-0, THAP5, PSME3, NACC1, PEX12, NASP, MSH3, CCDC77, SGO1, SERPINF1, TOR1A,
C20orf96, ORC6, MIR212, SLC25A3, ATG14, ZDHHC4, TEN1-CDK3, DAZAP2, LRRC46, EBNA1BP2, CNNM3, USP4, MCM3AP, GLB1L, CKS2, NPC1, ZNF331, KLC4, SERF1A, HNRNPUL2-BSCL2, PRMT7, ABCC2, DDX41, CASP10, EML6,
IMMT, FAM138E, PPP1R7, PNN, EPM2A, DDX20, NAA15, H2AC17, SNORD104, SLU7, PRC1, NDUFA7, LOC643339, DNAJC14, EMG1, CCP110, ZNF443, CDC42EP4, ARL3, MST1, CETN4P, DLGAP5, ALG10, PCK1, YRDC,
SELENOP, SMARCC2, RABL2A, NFE2L1, AHCTF1, HP, CCDC40, AKR1C1, RPS6KA5, RPS6KB2, ITPA, ZNF768, XPO5, MACO1, FAM114A2, PCYT1A, SFXN2, OR4F21, ZNF655, H2AC13, RPL17, FBXW9, DEPDC1, PNPO, AMPD2,
KDM4D, CTPS1, DLEU1, ZNF480, LOC391322, LAP3, NR0B2, EIF4A1, RBM19, SLC17A9, TRIP13, RNU4ATAC, H2AZ1, TIAL1, PPP1R12B, IRF2, IWS1, DDB1, MIR1915, SAP30BP, RPS5, DNAAF5, RASA4, SYVN1, ZNF382,
CCZ1B, WASHC2A, TMEM191B, DPH2, SNORA71D, CCDC74B, IER3, FKBPL, GRB7, GINM1, RAB2B, HERC2P3, MATR3, SLC19A2, NDUFAF7, SLX1B, CDKN2AIP, BTAF1, METTL2A, FANCD2, CCDC138, EEF1E1, PEX19, CLP1, ZNF321P,
MAD2L1, STAG3L3, MINK1, TMCO1, C5orf22, N4BP2L1, EPM2AIP1, PABPC4, PPIP5K1, URM1, RPL41, SLC7A6, RFT1, AGFG2, ZNF44, ZFP91-CNTF, C1orf159, FMNL2, STK35, SLC49A4, RTF2, MCM5, MRE11, HNF4A, TUBA1B,
GON7, EIF2B1, PPP1R15A, DUSP28, WBP2, PDCL3, RNASEK, SLC25A39, NPM1, ATP5MK, LOC100507557, SNORD29, MED1, DISP2, CENPF, SUB1, UEVLD, PRR20E, RGS5, VPS53, DENR, LONP2, HSBP1, GMPPA, IQCE,
GTF2IRD2, PPP1R3C, SEC62, DCUN1D5, MIR3180-5, GTF2B, MTTP, CMC2, PARPBP, SCARNA16, SEC11A, CWF19L1, CEP43, MYADM, SND1, RPS2, ACTR3, TRIP4, COA6, EIF5B, MIS12, PPHLN1, ARHGAP1, ATF6B, ERCC6L2-AS1,
PLEKHB2, SLC26A1, SCRN3, DTX2, NHP2, SH3BGR, MIR4461, TXNDC17, COA5, RMND1, RGL2, SGTB, RPL10A, ERG28, ASF1B, STK36, RSBN1L, MBLAC2, RHNO1, ARL6IP1, SLC35E1, KARS1, BABAM2, CDKL3, CPAP,
C22orf46P, MRPS2, SNAR-A5, RCC2, YIPF4, MIX23, SRSF2, BLOC1S5, SDHAP1, NAP1L1, GOLGB1, BANF1, DZIP3, SAXO6, OGDH, PMS2P2, TTLL5, MRPS18C, GPRC5C, SLC50A1, VRK3, ZNF473, ERLIN1, MIR425, BUD13,
UCHL5, TMEM138, PSD, HARS2, TWNK, CEP63, CIP2A, HK2, YME1L1, RPL4, NUFIP1, WASF1, ZCCHC17, USP37, CLSPN, KAT7, PMM1, GTF2H2B, ZNF530, ATP6V1B2, RPS26, MTRNR2L6, URB1, LOC100289561, POLG2,
LOC81691, PARP3, KIAA0825, TRIM15, LINC02249, PARP2, IMP3, ZNG1A, PINX1, KICS2, CPLX2, SNORD28, SMAD3, MPPE1, H2AC8, ZNF136, TAF5L, TXNIP, PHLDA1, SDHAP2, RPN2, REV3L, LIN28B, ATG12, MMP11,
NAGK, PAIP2, SELENOK, IFT57, AAGAB, AIRIM, CHAF1A, NUDT3, TM2D3, LMBRD2, RNF25, TRIM37, LNPK, ISY1-RAB43, AP4S1, PPIAL4F, WDR55, NEK10, TRAIP, DCDC1, SNHG12, NAA40, AP5Z1, SNORA84, FANCE,
LOC150776, SGO2, LYRM2, LPXN, NARF, PGAP3, NOP14, NIP7, WDR3, MIR1244-1, PHKG2, CABIN1, MKRN2, MCEE, TAF11, ELAC2, LIN54, ANAPC13, H3-3A, NOL6, PCMT1, EFTUD2, PPIAL4D, RAD54L, RPS15A,
RECQL, CTSA, FAM86HP, GTF2IP1, ATR, NOP9, ABCE1, TEX9, FBXO36, METTL3, MIR3180-3, BAZ1A, RPL28, SENP7, NLN, CATSPERD, GRPEL1, ELP5, MMACHC, TRPC4AP, GAPDH, ACSL5, LRP8, PRPF4, STIL,
CDC123, INO80, COQ5, CFAP52, FRAT1, SLC35E2A, ICE2, ZNF668, PPWD1, DDX51, PPP3R1, RABL2B, PPID, SNAP23, TDRKH, PDXDC1, CDCA2, AJUBA, BORCS5, ZNF384, BTG1, AP4E1, KTI12, SKA3, METTL4,
DNTTIP2, TMEM256, ZFAND3, NCBP3, SBNO2, PITHD1, MUL1, ORC3, SQLE, UBXN1, CHPF, PEBP1, HEXA-AS1, KIF11, BUB1, MSTO2P, TRMT6, SNAR-A8, WASH3P, SNAR-C5, SPTLC1, CATSPER2P1, GALK2, UBR7, PLEKHM3,
HNF1B, SAR1B, CCDC186, SMN2, ZNF717, TRMT44, CLCC1, ANKRD20A1, MCM7, RFC5, UBFD1, HINT3, MND1, RUMY2, METTL8, MTHFR, TERF2IP, DTYMK, KLHL18, USP49, GORASP2, LOH12CR2, PHAF1, GALNS, PIMREG,
ZNF57, MED19, ASXL2, TOMM70, SNORD1C, NET1, INSM2, ATP6V0B, DHFR2, ISG20, RANGAP1, KCTD9, MZT1, LOC283683, BCL2L2, CD63, NGRN, SPAST, TNFRSF10D, CEBPB, GPATCH4, TSR3, RSPH3, RMC1, NAPG,
LOC100506844, FAS, MON1A, XRN1, FOXM1, HSPBAP1, CCT6A, DCAF11, PC, SPRYD4, CKMT1B, VPS45, SNAR-A13, COPS3, ZNF850, KCTD5, MEIS1, FBXW2, DDX5, RPL37, ANKHD1-EIF4EBP3, PASK, DNAJC25-GNG10, C1D, LOC100133920,
COPA, KLHL24, FAM234A, BSG, CEP68, H2BC8, HECTD3, BZW1, SETD6, LOC100130451, DYNC1I2, DNAJC30, APOB, SFR1, NCOA3, SLC1A5, TRMT61B, TCP11L2, GINS2, TTF2, SF3B1, WDR25, ACSM2B, BICDL1, DNA2,
PGPEP1, RNF43, CEP95, H4C16, ZMYND8, NPEPPS, GPHRB, KMT5A, MAGED4, FANCF, AP4B1, HNRNPU, SLX1B-SULT1A4, FRG1, MIR4727, ACOT8, SNAR-D, POLD3, TMEM69, B3GAT3, NIF3L1, NPDC1, FBXO32, SCAF11, FLAD1,
KCNH6, EXOC3L4, FANCI, KPNB1, SMYD4, BSN-DT, SLF1, COP1, FAAP24, RPL24, QPRT, RBM34, SNORD12B, VPS33A, RPS10, RELCH, ZNF207, KIF18A, LCA5L, SOCS4, RBM12, MTRNR2L8, OGFR, CHRAC1, DNAJB12,
LOC654342, ZNF846, IFT56, FGG, SRSF3, R3HCC1, PLPP6, DVL3, CFAP57, ERLEC1, SNHG5, NABP1, IQUB, UTP6, FAM138F, ACOT7, BLOC1S3, FAM86B2, GINS1, HNRNPUL2, IDH1, APOC1P1, RABEPK, RPPH1, SDR39U1,
CDC25B, SMCR8, CEBPZ, TYW1, ZFYVE1, CLTC, SPRTN, ZFP36L2, REEP6, ZWINT, KNSTRN, FASTKD4, GRWD1, PNPT1, NDUFAF3, USPL1, POLE, MCM3AP-AS1, H2BC11, MIR3175, PLGLA, TAF5, SKA2, NKAPD1, TMEM107,
CDC25C, TMEM51, BDH1, GFM1, SLC30A1, NOTCH2, SRM, DCAF6, COX14, CCNL1, TSEN54, CITED2, ZNF646, ARID3B, RPL13A, YDJC, LOC154761, PHYHIPL, KIF2C, KIF3A, CPSF1, TOP2A, SNORD43, INO80D, TEN1,
H4C3, COQ9, RPL13, CATSPER2, EPOP, ZNHIT2, GAS5, NDUFB6, RPS6, MIR4754, MBD5, DHRS2, RPL17-C18orf32, CPEB3, H2AC12, KDSR, TTLL1, PFAS, TTK, AHSG, RAD18, SURF1, HSF1, TMEM123, FMO5,
LYAR, SMC3, ZNF350, ANXA4, MYBBP1A, CSNK1G1, PPP1R3E, TNFAIP1, SNORD60, GIN1, PSMD10, PEX6, MPC2, PPM1D, ARPC4, TRIM35, AKR1A1, PRR20C, ZZEF1, VPS35, H2AC20, KPNA5, SRBD1, MALAT1, PLA2G10,
NUDT2, SON, CYB561A3, FAM117B, YARS1, TXNDC9, FAM86C2P, LRTOMT, MRPS23, ZNF669, CCNB1, MGA, MALSU1, EXOC8, TCAF2, TTC8, MIR3153, CHRD, PLA2G15, HECTD1, SLC43A2, INTS12, MORN1, CDK7, SLC25A22,
PARN, DYNC2LI1, XRN2, FAM120AOS, RPS12, DDX11, TFAP4, SKA1, DHODH, ZNF189, MIR4453, CPNE1, ZNF195, E2F3, ZNF708, ZNF410, NEK2, TNFRSF10B, CDK19, SPATC1L, RNASEH2A, HIC2, PFKFB2, EIF4ENIF1, SREBF2,
CDCA5, ABCC6, MARCHF8, ROPN1L, OR7E5P, HERC3, USP5, ARL16, IQCK, EEF2, MEA1, NTMT1, TEFM, RRS1, ZNF271P, TOMM22, APEH, FDFT1, SNAR-A12, MED22, PSMD13, HNRNPH3, MAK, TMEM248, SNRNP48,
PIK3R2, IVNS1ABP, BRIX1, UMPS, TBL3, MAT1A, FBXL3, RPS13, TACO1, CDK6, PKD1, TAF13, SLC38A3, CEP57L1, SMA4, DDX11L2, MED27, TGIF2, DHRS4-AS1, SNIP1, TGIF2-RAB5IF, TMEM245, BCL2L12, FRG1BP, FTSJ3,
ZMIZ1, ZNF584, TMEM87B, WBP4, PIGF, INTS7, IARS1, ZNF100, RNF123, HBP1, PAK1IP1, MKKS, RHOD, MIGA2, AOPEP, ZNF695, CTU1, BYSL, SF3B6, KLF16, LARS2, SNORD50B, H4C15, DYNC2I1, FAM24A,
PIK3IP1, TMED8, SIRT2, SNORD12C, LOC100129518, CABLES1, COASY, GOLGA6C, MRPS35, MERTK, H3C10, MTHFD2, GLUD1, LOC100506990, GART, ACSS2, NPIPB3, SLC25A40, MOSPD2, GLRA1, KIAA0319L, SNF8, ASL, ACAP3, GABARAP,
RPS10-NUDT3, DCTN5, MIR2110, A2M, MAGI2-AS3, CSKMT, SIRT1, GMCL1, PPP1R9B, MYBL2, TP53I3, FDPS, PANX1, PLEKHA8, SKIC8, SLC39A1, AP3S1, SSR1, EDC4, NUP93, ACTA2, SNORD58A, MKLN1, COX7A2L, FAAP100,
ALOXE3, MFSD11, ZNF451, MMS22L, NAGPA, LOC100132352, LOC100630923, NDUFAF4, ZNF573, NUDCD1, RARS2, PUS1, ZNF345, EDEM1, CHKA, TPRKB, PGD, CFL1, PLAA, NUDT15, KDM7A, DSCR9, FBXW10, ELOVL6, NECAB3,
VPS18, MAN2C1, MIR3179-2, APAF1, UGT2B4, NUDT21, CSNK1D, ALG11, RPA1, RPL7A, VGF, RIOK3, H4C12, PRMT5, SEC23B, RETSAT, TRAPPC6A, MARS1, BTBD3, LOC642846, TOGARAM1, DVL2, ESCO2, DIAPH3, H2BC9,
MIR1181, TOB2, FNTA, FYRD1, ZBTB43, H2BC12, ID2, ZNF790, C1orf122, CPS1, SRP54, CLPX, FOSB, SEC23A, SRF, CDK2AP1, NAPA, GEMIN8P4, SSR3, MRNIP, ABCB6, AEN, MTMR2, DNAJB9, LSS
